TG(18:3(6Z,9Z,12Z)/18:3(6Z,9Z,12Z)/o-18:0)
Homo sapiens, Harmonizome dataset HMDB Metabolites of Enzymes

Link: http://www.hmdb.ca/metabolites/HMDB53082
Set type: metabolite
Association: protein-metabolite associations by manual literature curation
Measurement: association by literature curation

Genes (34):
PNLIPRP2, MOGAT2, SLC27A1, LIPA, APOE, CPT2, DGAT1, LIPF, CD36, MOGAT1, APOB, PNLIP, CES1, LIPG, PNPLA3, PLB1, MGLL, APOC3, APOA1, MTTP, APOA4, MOGAT3, CPT1B, PNPLA4, CEL,
P4HB, LPL, DGAT2, LIPC, PNLIPRP1, APOA5, LIPE, CETP, CPT1A
